Set: Anaplastic oligodendroglioma
Species: Homo sapiens
Database: Enrichr library Rare Diseases GeneRIF ARCHS4 Predictions
Set type: genes associated with a disease
Resource: https://www.ncbi.nlm.nih.gov/gene/about-generif

Genes (200):
ABCC1, ABL1, ACTN1, ACTN4, ADAM9, AFAP1, AKT1, AKT1S1, ANAPC2, ANKRD52, AP3D1, APH1A, APP, ARFGAP1, ARHGAP35, ARHGEF11, ARHGEF17, ATN1, ATXN2L, BAG6, BCAR1, BLTP2, CALR, CAPNS1, CARM1,
CCAR2, CD151, CD276, CD81, CDC42BPB, CDC42EP1, CENPB, CHPF, CHPF2, CIC, CKAP4, CLCN7, CLIC4, CLIP2, CLPTM1, CNOT12, COL5A1, COL6A1, CRTAP, CTIF, CTNNA1, CUEDC1, CYFIP1, DAG1, DAPK3,
DOT1L, DVL3, DYNC1H1, EFEMP2, EHD2, EIF4G1, ERF, EVC, EXOC7, FAM168A, FAM168B, FBXL19, FKBP10, FLNA, FSCN1, GALNT2, GANAB, GCN1, GNA12, GNB1, GNB2, GPC1, GPR107, GRINA, GTF3C1,
HCFC1, HDLBP, HNRNPUL1, HUWE1, INCENP, INF2, INPPL1, INTS1, ITGB5, KDM5C, KHSRP, KIRREL1, LAMB2, LAMC1, LAMP1, LMNA, LMNB2, LONP1, LOXL2, LRP1, LRRC59, LZTS2, MAP4, MEGF8, MINK1,
MLLT1, MMP14, MOGS, MPRIP, MRC2, MTCL2, MTSS2, MYH9, MYO1C, MYOF, NACC1, NACC2, NCOR2, NDST1, NELFB, NFE2L1, NIBAN2, NUCB1, NUMA1, PCDHGC3, PCNX3, PHRF1, PIEZO1, PIP5K1C, PKM,
PLEKHM2, PLOD1, PLOD3, PLXNA1, PLXNB2, POFUT2, PRKCSH, PRR12, PRRC2A, PRRC2B, PTK7, PTMS, PTPA, PTPN11, PTPN23, PTPRS, PXDC1, PXDN, RAB11FIP5, RAB35, RAD23B, RAI1, RANGAP1, REXO1, RP11-958N24.1,
RPTOR, SBF1, SCAF1, SCARF2, SCRIB, SDF4, SEC16A, SEC61A1, SELENON, SENP3, SEPTIN9, SERPINH1, SH3BP4, SH3PXD2A, SH3PXD2B, SHC1, SKI, SLC12A4, SLC39A13, SLC39A7, SLC4A2, SMG5, SPTAN1, SREBF2, STRN4,
SUPT6H, SYDE1, SZRD1, TAOK2, TBC1D9B, TEAD1, TFE3, TIMP2, TMEM184B, TMEM63B, TNPO2, TPM4, TRIM28, TRIO, TRRAP, TTYH3, U2AF2, UBA1, UPF1, USP5, VIM, WDR1, YKT6, ZC3H7B, ZDHHC5
